Organism: Homo sapiens
Source: DGIdb

Targets (5):
- CYP3A5 (cytochrome P450 family 3 subfamily A member 5): PharmGKB
- F10 (coagulation factor X): inhibitor; ChEMBL, GuideToPharmacology, TTD, TdgClinicalTrial
- APOB (apolipoprotein B): PharmGKB
- POR (cytochrome p450 oxidoreductase): PharmGKB
- CES1 (carboxylesterase 1): PharmGKB

Compound: APIXABAN
